# sphingosine metabolic process

Organism: Bos taurus
Source: Gene Ontology annotations
Aspect: biological process
Evidence codes: IBA biological aspect of ancestor; IEA electronic annotation; ISS sequence or structural similarity

The chemical reactions and pathways involving sphingosine (sphing-4-enine), trans-D-erytho-2-amino-octadec-4-ene-1,3-diol, a long chain amino diol sphingoid base that occurs in most sphingolipids in animal tissues.

Genes annotated directly (4):
- PLPP1 (phospholipid phosphatase 1): involved in, IEA
- PLPP2 (phospholipid phosphatase 2): involved in, ISS
- PLPP3 (phospholipid phosphatase 3): involved in, ISS; IEA
- SGPP2 (sphingosine-1-phosphate phosphatase 2): involved in, IBA; IEA

Further genes annotated to more specific terms (10):
ACER1, ACER2, ACER3, ASAH1, ASAH2, GBA1, SPHK2, SPTLC1, SPTSSA, SPTSSB

Identifier: GO:0006670
Synonyms: (4E)-sphing-4-enine metabolic process; (4E)-sphing-4-enine metabolism; sphing-4-enine metabolic process; sphing-4-enine metabolism; sphingosine metabolism
Parent terms: is a diol metabolic process; is a sphingoid metabolic process
Child terms with annotated genes: sphingosine biosynthetic process (10)
